resistance to chemicals: normal (bleomycin A2)
Saccharomyces cerevisiae S288C, Saccharomyces Genome Database phenotype annotations

Parent terms: is a resistance to chemicals: normal

Genes whose perturbation gives this phenotype (1):
- POL4 (DNA-directed DNA polymerase IV): null, homozygous diploid PMID:16219787
